Organism: Homo sapiens
Source: miEAA, GO Annotations indirect mature

microRNAs (2):
- hsa-miR-26b-5p
- hsa-miR-148b-3p

microRNA set: meprin A complex (GO:0017090)
